GSK2189892A
Homo sapiens, Probes & Drugs

Targets (8):
- AKT3 (AKT serine/threonine kinase 3): inhibitor; biochemical pActivity 5.77
- CDK6 (cyclin dependent kinase 6): inhibitor; biochemical pActivity 5.73
- AKT1 (AKT serine/threonine kinase 1): inhibitor; biochemical pActivity 5.76
- ILK (integrin linked kinase): inhibitor; biochemical pActivity 5.78
- MAP2K2 (mitogen-activated protein kinase kinase 2): inhibitor; biochemical pActivity 5.76
- AKT2 (AKT serine/threonine kinase 2): inhibitor; biochemical pActivity 5.76
- GRK2 (G protein-coupled receptor kinase 2): inhibitor; biochemical pActivity 5.83
- RIOK2 (RIO kinase 2): inhibitor; biochemical pActivity 5.72
